UNCX (UNC homeobox)
Homo sapiens, ChEA3 tissue library, prostate

Content: genes co-expressed with the factor in samples of this tissue

Co-expressed genes (300):
RP1-90J20.14, DEFB115, RP5-1077B9.5, AC007967.4, RP11-630H24.4, RP11-82O2.2, RP11-196I18.2, VN1R91P, RP11-173D3.3, RP11-325K19.6, RP11-395E19.4, REXO1L4P, RP11-432L12.1, IGLV3-15, RP5-1116H23.1, RPS29P24, LL0XNC01-220B11.1, RP11-370P15.1, RP11-434J24.3, RP11-309H21.4, RP11-593P24.4, RP11-324J13.3, HMGB1P22, TRAV15, USP9YP15,
SIGLEC26P, RP11-280K24.6, CRIP1P1, TOMM22P1, RP11-294J22.5, CTD-2020P22.1, AC004866.1, GS1-388B5.8, RP11-566H16.1, RP11-453N3.1, MTND3P20, RP4-576H24.5, RP11-193H5.9, AC133104.2, XXBAC-BPG118E17.10, KRTAP19-4, TRAPPC2P3, RP11-1058G23.1, RP11-841C19.4, SNRPGP16, RP11-275N1.3, AC087651.2, ELOCP35, AL162426.1, RP11-726G23.3,
AC009161.1, TSPY14P, RP11-79C6.1, AC013442.1, AL355480.2, NUP210P2, OR8I4P, AC018880.2, RP11-104D21.2, AE000659.41, RP11-17E15.1, AC018892.8, RP11-529A4.9, RP11-467N20.6, RP11-716D19.1, RP11-993B23.1, RP11-183E24.1, RP11-326A19.2, AC007742.3, ELOCP26, IGHD2-8, USP9YP5, RP11-97I14.1, RP11-762J3.1, DPH3P2,
RPL22P5, IGKV2D-36, PCNPP2, REXO1L5P, TRDJ4, RP1-37N7.7, HMGN1P6, RP11-536P16.8, RP11-408E5.8, RP11-467N20.11, AC097463.2, AC137675.1, GS1-345D13.1, AC027124.3, RP11-536P16.4, IGKV2D-14, RP11-366N18.5, RP11-646E18.3, RP11-12D5.3, SLC25A1P2, RP11-463J7.1, CT47A10, CT47A2, CT47A3, CT47A4,
CT47A5, CT47A8, CT47A9, RP11-144A16.5, DEFB117, GU182357.6, CTD-2579N5.4, IGHD2-15, MTND5P41, AC063956.1, AC063956.2, IGHVIII-67-2, RP11-651H2.1, RP1-269O5.3, RP11-552E4.5, IGHV8-51-1, RP11-44I10.5, IGHD2-2, CTD-3216D2.4, AC005042.1, AC006499.9, AC008622.1, AC010518.2, AC011380.1, AC012363.1,
AC016734.1, AC018902.1, AC022210.1, AC026449.1, AC055866.1, AC069499.1, AC073130.2, AC104581.1, AC105009.1, AC126407.1, AL049872.1, AL135842.1, AL138751.1, AL158839.1, AL356135.1, AP001888.1, CH17-184J24.2, CR759815.1, CR847794.1, CTD-2057D4.2, DASS-397D15.5, GU182339.6, GU182343.5, GU182343.7, GU182351.11,
GU182351.6, GU182352.6, GU182354.3, GU182354.5, GU182358.3, HLA-N, IGHD1-1, IGHD1-14, IGHD1-20, IGHD1-26, IGHD1-7, IGHD1OR15-1A, IGHD1OR15-1B, IGHD2-21, IGHD3-22, IGHD4-11, IGHD4-17, IGHD4-23, IGHD4-4, IGHD4OR15-4A, IGHD4OR15-4B, IGHD5-12, IGHD5-18, IGHD5-24, IGHD5-5,
IGHD5OR15-5A, IGHD5OR15-5B, IGHD6-13, IGHD6-19, IGHD6-25, IGHD6-6, IGHD7-27, IGHV1OR16-2, IGHVIII-22-2, KRTAP9-11P, NMTRS-TGA3-1, RP1-66C13.2, RP11-145M9.2, RP11-147B8.3, RP11-157B13.10, RP11-23E10.5, RP11-324E6.8, RP11-395E19.5, RP11-467N20.8, RP11-564H18.1, RP11-586K12.7, RP5-1174J21.1, RP6-166C19.17, RP6-166C19.18, RP6-166C19.20,
RP6-166C19.23, TEX28P1, TEX28P2, TRBD1, TRDD1, TRDD2, TRDD3, TRIM60P10Y, WI2-1043J20.1, XXBAC-BCX105G6.11, RP6-166C19.12, RP6-166C19.13, RP6-166C19.15, RP6-166C19.19, RP6-166C19.21, RP11-295P22.3, CH17-184J24.5, AC008641.1, TSPY16P, RP11-441G8.1, IGHVIII-25-1, RP11-373F14.2, IGHVII-67-1, RP11-390C19.1, RP11-492L8.1,
RP11-19P22.3, RP13-77O11.12, RP6-166C19.16, PNPLA4P1, RP11-1437A8.2, SNRPGP7, KRT18P53, RP11-529J17.5, DEFB114, IGKV3D-25, USP9YP24, RP11-373F14.1, VN1R105P, RP11-485B17.12, ELOCP4, RP11-139F9.1, TRMT112P1, RP11-12K11.1, RPS29P28, RP11-390F10.3, RP1-107N3.2, TRDJ1, RP11-561G1.3, RP11-291O7.1, RP11-782K4.1,
RP4-680D5.4, AC006445.1, CYP3A137P, RP11-42I10.3, RP11-2P2.1, BRK1P2, GPM6BP3, RP11-436P7.1, RP1-142O9.2, RP1-197O17.3, IGKV3-25, MRPS5P3, MTND3P24, RP11-489M13.2, AC087651.1, RP11-213N20.1, RP13-483F6.2, CYP2C60P, AC006335.10, IGKV1D-32, KB-288A10.19, DEFB133, RP11-774G5.1, AC010086.5, NDUFA5P7,
RP11-726G23.6, REXO1L9P, AC010154.2, RP11-56L13.6, RP1-66C13.1, RP11-232A1.2, IGLVI-20, AC008746.9, AC006989.2, RP11-432M8.21, RP5-1021I20.7, AC007322.5, GU182343.1, RP11-474O21.2, RPS28P1, AC017019.1, RP11-73B8.3, AC078974.2, RP11-1J4.1, RP11-299H22.4, RP11-626K17.2, RP11-407A16.8, RAB28P1, MTCYBP6, IGLVIV-64
